# mitochondrial DNA metabolic process

Organism: Macaca mulatta
Source: Gene Ontology annotations
Aspect: biological process
Evidence codes: IEA electronic annotation

The chemical reactions and pathways involving mitochondrial DNA.

Genes annotated directly (1):
- TOP3A (DNA topoisomerase III alpha): involved in, IEA

Further genes annotated to more specific terms (12):
- SLC25A16 (solute carrier family 25 member 16)
- LIG3 (DNA ligase 3)
- POLG2 (DNA polymerase gamma 2, accessory subunit)
- NEURL4 (neuralized E3 ubiquitin protein ligase 4)
- PRIMPOL (primase and DNA directed polymerase)
- RRM1 (ribonucleotide reductase catalytic subunit M1)
- TWNK (twinkle mtDNA helicase)
- SSBP1 (single stranded DNA binding protein 1)
- POLG (DNA polymerase gamma, catalytic subunit)
- RNASEH1 (ribonuclease H1)
- RRM2B (ribonucleotide reductase regulatory TP53 inducible subunit M2B)
- MGME1 (mitochondrial genome maintenance exonuclease 1)

Identifier: GO:0032042
Synonyms: mitochondrial DNA metabolism; mtDNA metabolic process; mtDNA metabolism
Parent terms: is a DNA metabolic process
Child terms with annotated genes: mitochondrial DNA replication (10); mitochondrial DNA repair (5)
